# regulation of translational fidelity

Organism: Drosophila melanogaster
Source: Gene Ontology annotations
Aspect: biological process
Evidence codes: IBA biological aspect of ancestor; IEA electronic annotation

Any process that modulates the ability of the translational apparatus to interpret the genetic code.

Genes annotated directly (4):
- CG10565 (uncharacterized protein): involved in, IEA
- CG10802 (uncharacterized protein): involved in, IBA
- GatC (Glutamyl-tRNA amidotransferase, subunit C): involved in, IEA
- Tcs1 (Threonyl-carbamoyl synthesis 1): involved in, IBA

Further genes annotated to more specific terms (11):
ValRS, AlaRS-m, Dtd, IleRS-m, IleRS, AlaRS, LeuRS-m, ValRS-m, beta-PheRS, ThrRS, LeuRS

Identifier: GO:0006450
Synonyms: regulation of translational accuracy
Parent terms: is a regulation of biological quality
Child terms with annotated genes: aminoacyl-tRNA metabolism involved in translational fidelity (12)
